Structure: hyp5
Species: Caenorhabditis elegans
Database: WormBase anatomy annotations
Description: Cylindrical hypodermal syncytium in head
Identifier: WBbt:0004685
Parent terms: is a hypodermal cell; is a syncytium; part of anterior hypodermis

Genes expressed here (45):
- cuc-1 (Copper transport protein ATOX1): WBPaper00003292
- olrn-1 (G_PROTEIN_RECEP_F1_2 domain-containing protein): uncertain, WBPaper00031175
- dpy-7 (Cuticle collagen dpy-7): WBPaper00002736 | enriched, WBPaper00061340
- cpz-1 (Cathepsin Z-1): uncertain, WBPaper00006379
- ltd-1 (Lim and transglutaminase domain protein ltd-1): WBPaper00005491 | enriched, WBPaper00065841
- ceh-14 (LIM/homeobox protein ceh-14): WBPaper00004435
- nhr-25 (Nuclear hormone receptor family member nhr-25): enriched, WBPaper00061340; WBPaper00065841 | uncertain, WBPaper00004124
- hpl-1 (Chromobox protein homolog hpl-1): WBPaper00028349
- rncs-1 (ncRNA): WBPaper00032126
- nas-36 (Zinc metalloproteinase nas-36): WBPaper00024242
- lon-3 (Cuticle collagen lon-3): WBPaper00005272 | enriched, WBPaper00065841
- unc-115 (Actin-binding lim zn-finger protein limatin involved in axon guidance): uncertain, WBPaper00003196
- vha-17 (V-type proton ATPase subunit e): WBPaper00026591
- elt-3 (Transcription factor elt-3): WBPaper00003515 | enriched, WBPaper00061340
- clh-1 (CBS domain-containing protein): WBPaper00004423
- ndg-4 (Nose resistant-to-fluoxetine protein N-terminal domain-containing protein): WBPaper00003655 | enriched, WBPaper00061340
- smf-3 (NRAMP-like transporter smf-3): WBPaper00035485
- unc-130 (Forkhead box protein unc-130): WBPaper00004379
- cki-1 (Cyclin-dependent kinase inhibitor 1): WBPaper00029059
- nas-7 (Zinc metalloproteinase nas-7): enriched, WBPaper00065841 | uncertain, WBPaper00035910
- mec-8 (RRM domain-containing protein): WBPaper00005568 | enriched, WBPaper00061340
- glb-1 (Globin-like protein): uncertain, WBPaper00032254
- nrf-6 (Nose resistant to fluoxetine protein 6): WBPaper00003655 | enriched, WBPaper00061340
- qua-1 (Protein qua-1): WBPaper00026763; WBPaper00027129 | enriched, WBPaper00065841
- uba-1 (E1 ubiquitin-activating enzyme): uncertain, WBPaper00027076
- trpa-1 (Ion transport domain-containing protein;Transient receptor potential cation channel subfamily A member 1 homolog): uncertain, WBPaper00029313
- ceh-16 (Homeobox protein engrailed-like ceh-16): WBPaper00024903
- egl-17 (uncharacterized protein): WBPaper00026845
- ceh-32 (Homeobox protein ceh-32): WBPaper00004825
- lon-2 (LONg): uncertain, WBPaper00029002
- cut-6 (Cuticlin-6): WBPaper00006072
- mlt-10 (Molting protein mlt-10): WBPaper00026763; WBPaper00036066 | enriched, WBPaper00065841
- sur-5 (Acetoacetyl-CoA synthetase): WBPaper00003142
- dgn-1 (Dystroglycan 1): WBPaper00027321
- slt-1 (Slit homolog 1 protein): uncertain, WBPaper00004900
- sma-1 (Spectrin beta chain): enriched, WBPaper00061340 | uncertain, WBPaper00027076
- mlt-8 (uncharacterized protein): WBPaper00026763 | enriched, WBPaper00061340; WBPaper00065841
- mlt-7 (Peroxidase mlt-7 light chain): WBPaper00033104
- btbd-10 (BTB domain-containing protein): WBPaper00005281
- nas-37 (Zinc metalloproteinase nas-37): WBPaper00024242; WBPaper00024579
- nhr-17 (Nuclear Hormone Receptor family): uncertain, WBPaper00027076
- ccr-4 (poly(A)-specific ribonuclease): uncertain, WBPaper00027076
- lin-29 (C2H2-type domain-containing protein;Zinc finger transcription factor lin-29): WBPaper00002521
- aff-1 (Cell fusion protein aff-1): WBPaper00029363
- cdc-42 (Cell division control protein 42 homolog): WBPaper00053971

Genes expressed here: WBPaper00032329 (20):
let-7, lin-4, mir-230, mir-235, mir-237, mir-238, mir-241, mir-35, mir-359, mir-41, mir-42, mir-44, mir-46, mir-47, mir-53, mir-71, mir-785, mir-788, mir-79, mir-84

Genes expressed here: enriched, WBPaper00061340; WBPaper00065841 (23):
C26B9.3, lpr-3, let-653, sym-1, noah-2, H42K12.3, F15B9.8, C18D11.1, blmp-1, lin-26, R03H10.2, let-4, cuti-1, aagr-4, mua-3, F44E2.4, acn-1, nsy-4, C01B10.11, lact-8, mlt-11, sqt-3, txdc-12.1

Genes expressed here: enriched, WBPaper00061340 (269):
F41E6.8, ret-1, R10E11.6, Y42G9A.3, fbxb-101, cal-5, erp-44.2, gtnt-51, ajm-1, qdpr-1, B0205.4, Y38H8A.1, W09D6.5, rml-4, fln-2, Y106G6D.8, ins-33, F55C9.5, K07E3.4, dhs-27, prp-6, ZK1240.3, hum-6, hum-4, F16C3.2,
tag-273, F55C9.3, F31C3.6, R12C12.5, Y58A7A.2, K10D3.6, ceh-45, nlp-31, ifa-3, dpy-3, C49C3.21, F57B1.5, cyp-42A1, pat-12, prx-2, F36G3.1, C35E7.10, T19B10.5, pmt-2, gpa-9, frm-7, ptr-25, Y87G2A.2, cpg-20, ugt-20,
prx-3, lgc-33, inx-12, clec-196, C47E12.13, cng-1, B0410.3, lfe-2, T28C6.8, F23F1.4, ZK380.5, hch-1, mup-4, srw-85, pmp-2, Y6D1A.2, str-32, acdh-12, prx-12, K01B6.3, Y65A5A.1, nhr-94, srdf-2.2, chw-1, cls-1,
hadb-1, F42A8.1, magu-4, T04G9.4, tbx-11, F17C8.9, zig-3, T23E7.6, C48E7.1, strm-1, dpy-17, cest-33, hgo-1, acdh-11, kvs-2, lact-5, spc-1, fbxl-5, col-121, nipi-4, ncs-5, ugt-25, clc-5, unc-52, let-805,
K10B4.3, C24H10.3, ras-2, dlg-1, dif-1, nhr-34, C17G1.5, kynu-1, F21A9.2, nhr-22, W02B3.7, W04H10.6, F25F8.1, gtnt-2, nhr-93, cest-24, dhs-21, nnt-1, F21G4.1, glam-3, noah-1, B0280.17, fig-1, T14B4.5, Y47D9A.1,
F21A9.1, dsl-3, fbxb-87, K09G1.1, clec-78, dct-6, dao-3, R148.5, dpy-11, lron-8, F40A3.2, best-14, F58B6.1, srh-308, T05E12.8, K08E5.5, nlp-33, C44C1.1, inso-1, F48D6.4, inx-5, maoc-1, nhr-23, ctg-1, vab-19,
B0310.2, pdi-2, far-3, asns-2, F55D12.2, pgm-2, txdc-12.2, ham-2, pah-1, ceeh-1, D1005.2, K01A2.5, T09F5.1, frpr-19, cyp-33A1, cpt-5, cysl-2, T20B3.1, dhs-4, mecr-2, tmem-145, inx-13, ZK402.3, Y54E5A.8, C01H6.8,
lam-3, C09F9.2, dhs-28, cyp-29A2, nhr-152, Y41D4B.6, prx-14, C29E4.15, fkb-3, ugt-60, daf-22, wrt-10, pax-3, H41C03.1, F58H10.1, F53F1.2, gmap-1, F53B3.5, cutl-2, dpy-10, nhr-28, ncx-3, ins-34, cyp-13B1, ifb-1,
swip-10, gly-6, C05C8.7, tep-1, Y51A2D.18, dpy-2, K11D12.7, rml-5, cpt-4, Y57G11C.31, K08H2.7, T19C4.1, gst-20, vab-3, nhr-263, acbp-3, dsl-6, T10C6.10, dhhc-4, Y45F10A.7, mca-2, eff-1, Y110A2AL.4, col-76, idh-1,
hacl-1, acsd-1, cyp-34A1, mstr-2, fbxa-46, T13C5.7, lim-7, dhs-8, T25B9.1, ugt-61, fbn-1, prx-5, F14H8.8, acox-1.1, str-31, cpg-24, alh-10, K11D12.11, ctl-2, hxk-1, F57B9.1, bus-18, R05D3.9, faxc-1, fkb-7,
klp-7, nhr-177, F37C4.4, pcbd-1, nhr-221, T01D1.8, Y77E11A.12, B0365.9, mdss-1, ugt-58, Y73C8B.3, rml-3, acs-14, fasn-1, dpy-14, prx-6, nsph-1.2, T24C12.3, tbb-2

Genes expressed here: enriched, WBPaper00065841 (297):
Y54F10AM.6, mab-7, col-90, C49H3.16, sqt-1, C30G12.4, F58E6.13, bus-4, C26F1.1, T16G1.2, W06A11.1, col-77, lipl-6, hhat-1, dhs-5, sups-1, cutl-21, agmo-1, col-113, wrt-9, F33A8.7, cutl-9, daf-6, C11H1.5, R74.2,
suro-1, mlt-9, H23N18.5, ptr-16, col-13, col-107, C08G9.2, dbd-7, K01D12.9, swt-5, T06D8.10, col-111, C06G1.1, ptr-2, col-49, F01G10.10, grd-12, dbd-3, ptr-4, nas-30, lpr-1, col-109, dhs-16, col-175, dbd-5,
C02E7.6, C34C12.6, eat-20, col-71, Y71G12B.25, T21C9.9, R12E2.15, lips-3, nlp-25, col-155, T17H7.7, C02F4.4, C05D9.4, grl-15, T19A5.3, R08A2.5, dyf-4, mam-8, ceh-43, C16B8.2, C11H1.9, col-69, lpr-7, che-14, K12G11.6,
Y38H6A.5, paqr-3, ram-2, col-174, F59F5.7, col-130, M03F4.6, Y102A11A.5, wrt-2, Y46G5A.29, acdh-6, abu-13, col-3, C15F1.2, col-138, cut-2, col-12, col-157, gmap-3, R12E2.7, F41F3.3, pqn-35, T19C3.2, ptr-1, lin-42,
cdh-3, abch-1, spp-13, clec-180, gtnt-16, col-65, F53F1.4, col-145, col-125, col-14, cutl-24, C30H6.5, grl-7, lpr-5, K03H9.3, R05G9R.1, grl-12, T19B10.2, F18E9.4, col-88, mam-5, Y105E8A.13, M03E7.2, dpy-5, nas-13,
ptr-15, C07E3.10, C15C6.1, Y48G8AL.16, cutl-4, Y47D7A.13, rol-8, grd-16, phlp-2, F10D11.6, spi-1, elf-1, grh-1, col-34, col-169, rol-1, F46G11.2, fkb-4, mltn-13, col-170, hpo-36, sru-27, abcx-1, dbd-9, lgc-27,
lips-7, F46C8.8, col-161, H03E18.1, ZK84.1, col-154, col-79, lpr-4, col-48, ptr-10, col-104, E01G4.6, col-89, col-156, col-117, hog-1, C52G5.2, W09G12.10, col-120, col-173, col-162, C39B5.5, col-115, R07E3.6, wrt-4,
F57G12.2, ram-5, cutl-17, hil-7, col-186, jud-4, Y32G9B.1, col-63, Y47D7A.15, col-17, F56B3.2, col-182, R02E4.3, col-91, bli-6, C36B7.5, T06A4.3, cpg-7, K02E11.10, F39D8.3, col-33, cutl-29, Y53F4B.27, C06E7.4, bed-3,
ZK154.1, col-133, col-105, tag-297, bli-2, mboa-1, W02F12.8, lon-8, grd-6, col-167, cutl-28, dbd-19, cpg-22, grl-18, ceh-30, subs-4, ptr-17, col-60, T06G6.6, col-97, wrt-6, dbd-14, sem-2, ZK1025.3, sqt-2,
abu-12, col-41, dpy-13, H10E21.4, bus-24, dpy-4, F36H9.5, col-166, bus-10, F56D3.1, R102.11, C35A11.2, bli-1, R07E5.4, lips-9, F32D8.7, acs-3, F36H1.11, ZK180.5, F57F5.3, col-110, grl-16, K02G10.15, col-68, T13C2.2,
Y18H1A.9, B0403.5, pugs-4, T01B7.13, cpg-23, R12E2.14, atf-8, rig-4, col-168, col-58, dpy-31, cutl-20, cutl-8, bus-5, B0393.5, col-38, dbd-13, grl-5, ptr-18, phy-2, C02E7.7, ZK180.6, col-177, fshr-1, C35A5.11,
col-61, lpr-6, nlp-30, Y45F10D.14, col-180, dbd-8, oac-46, cpn-2, rol-6, igcm-1, nas-38, dbd-15, Y48G8AL.12, col-73, col-144, dex-1, F01D5.6, lgc-21, F33D4.6, col-10, adt-1, atf-2
